Factor: ETV1 (ETS variant transcription factor 1) (part 3 of 5)
Species: Homo sapiens
Database: GTRD 20.06
Method: at least one ChIP-seq meta-cluster of the factor in the promoter, -1000 to +100 bp from the transcription start site

Bound genes, continued:
CNKSR1, MDP1, VTI1B, UAP1, RNU4-63P, SFMBT1, REST, ENSG00000273189, ILF3, FAR2, PRADC1, LINC00539, LOC107985532, STMP1, PEAR1, ASCC1, LUC7L, TRANK1, PHKA2, CYP4F8, ARHGEF39, CDC14B, DMWD, MLLT1, LOC124904695,
AL136301.1, ENSG00000240429, ENSG00000233483, TSHZ1, LOC124903852, ATXN10, RNU6-579P, SMG7-AS1, SREBF1, VCAM1, FBXW4, DYNC2I2, DNAL1, SSBP2, WDR77, FOXA2, INO80E, RUSC2, WDR36, PRPH, IKBIP, DDHD1-DT, RAB17, ZBTB24, LMO7-AS1,
TSR3, NXPE3, DPYD, ENOX2, ZNF43, RPL22L1, PDIA3, CWC22, HEXB, USP25, CHD4, COQ10A, TMEM200B, ENSG00000277129, PRH1, TUBA3FP, LEO1, ENSG00000232912, RPS4X, CHM, RBM42, ACAA1, ZIC2, ECT2, GAS1RR,
ENDOU, ADRB1, RARB, ENSG00000279605, PDE2A-AS1, AMOTL1, RUBCN, AL118558.3, LINC02026, WNT10A, CHD8, MSANTD3, TFDP2, CCDC117, RAB22A, AC103952.1, AK2, FHL3, AC017083.1, PFN2, FOXN3-AS1, ENSG00000273155, FAM149B1, ATP2A3, ZNF599,
EPB41L2, ATF7, TRMT61A, NCOA7, MTMR8, ZFYVE19, HMGN1P32, AC008764.6, EAF1, SH3BP5L, IARS1, ROGDI, N4BP2L2, AFAP1, TMEM204, SCML1, PIK3CD, ENSG00000230337, PPIG, UBE2Q1-AS1, B4GALT7, ATG16L2, RREB1, KNSTRN, MIR4300HG,
SEMA4B, ANKEF1, HNRNPC, SLF1, MOB4, YARS1, GDPD5, PRMT8, SNX21, DCBLD2, AC022537.1, TWF1, ARHGEF26, TMEM147, CLSTN3, FADD, NIPSNAP1, FAM222B, CPEB1-AS1, CAPN14, TMEM121, TMEM181, H2AC13, BLTP3B-DT, LHX1,
KLK8, PSMD14, YPEL3-DT, SRD5A3-AS1, CCNL1, DNAJC28, ENSG00000272931, LIMCH1, MIR210, AL158832.1, AC093249.2, MLH1, RBM12B, AC087521.3, GNAI2, PPIA, SGSH, EMC2, ENSG00000232963, MIR760, ORC4, KBTBD8, AC073050.1, SNORD114-28, DSCR4,
EXOC3L2, GNG4, ACTB, RAB11B, AC006159.2, CORO2B, LINC00910, PRR7, DCAF15, KITLG, WEE2-AS1, NAA80, RAP2B, ENSG00000258503, ENSG00000267594, COPZ2, FEN1, GBX2, AC010327.5, LOC388282, HMGCS2, TACR1-AS1, ENSG00000213888, MIR4736, ENSG00000236318,
DAP, ATG3, MMP16, LOC127814295, SNORD12C, ELAVL2, ZNF408, GANAB, EPHB4, ITGB2, MAPK9, BCL2, ECE2, HCP5, BACE2, STXBP5, IL15, ETFRF1, PSTK, ZNF860, TASP1, AC073508.3, PGP, TSC22D1, ENSG00000269388,
ACTN3, DDIT3, PXK, ENSG00000255139, SH2D6, LOC124904542, ADGRA2, EOLA2-DT, IBTK, AC012531.1, ZNF182, SNX27, TCF4, KCNC4, YIF1B, TEX10, CFAP418, EGFL7, MRPS21, AL592494.2, NCKAP1, AC073046.1, MATR3, ENSG00000186301, LOC105372988,
ENSG00000254979, TYW1B, IRS2, TSEN34, CRYZL2P, NFE2L1-DT, NRN1, KIAA2012, TMEM126A, SHROOM1, AC080013.5, FNBP4, RIC3, ENSG00000279362, WDR38, ZNF232-AS1, CEP170B, CDH2, DDX49, ZNF74, QPCTL, PTPA, SS18L1, RINL, LIMD1,
HSPB1, CEP44, TOMM40L, MASTL, SRSF1, AC022613.2, ADAMTS17, LOC101929270, ACADL, AL161772.1, ENSG00000257489, CFL1, DYRK1A, ZC3H7B, RWDD2A, KANK1, LPCAT3, ENSG00000270069, GOLGA7, ENSG00000249378, IL13RA2, DDX54, PLEKHM1P1, CRY2, ENSG00000112541,
TTLL13, UEVLD, RAPGEF5, EPHA2, RN7SL774P, SEL1L, AC004803.1, ZNF594, SSU72-AS1, SPIN4, AC099811.5, COX6A1, HOXB-AS1, PLSCR5, ZFAND5, RPS6KC1, ATG9A, Z82217.1, DDX18, TESMIN, ACADVL, PHLDB2, NFATC3, AAMP, ZNF736,
SEPTIN5, MIR3928, ZNF407-AS1, PLA2G4D, EIF4G2, ELK1, RAB28, ENSG00000259235, NR4A1, ADSS2, PHACTR2, SDCCAG8, ENSG00000272663, HOXA7, PPP4R3B-DT, RAVER2, RPL19P14, ENSG00000227438, ZFHX2, ACTR6, RECQL4, ENSG00000182257, TAF3, FGF14-AS2, RNASE4,
ENSG00000230295, LRRC41, AC083880.1, RILPL2, RPS18, AC097372.1, LIG4, PIN4, ENSG00000105889, VIM, AC106795.3, EPS15-AS1, ENSG00000250654, ENSG00000267699, TGS1, EPB41L1, LINC01436, BLOC1S1, NUDT2, MARCHF5, ZRSR2, AC100778.3, RNA5SP144, ENSG00000259699, TMEM45A,
ARHGEF25, LOC124902629, SARS1, KTI12, IMP3, ENSG00000262302, BCCIP, ZNF429, ENSG00000230521, TGFB1I1, C5orf63, ASXL1, RNA5SP146, LPP-AS2, UMPS, USP40, PYCR1, UBR7, XPO7, AP3B2, DNAH11, GASK1B, SLC25A15, PSMD9, C5orf24,
TBC1D16, THG1L, STX10, TCEANC, ABHD17C, LRRC8C, HOXA-AS3, FOXD3-AS1, RBM7, FBXO21, RGP1, RPL10, DDX42, HDAC4-AS1, AGO1, CREB3L2, PRKAB1, ENSG00000248503, FOLH1, AL592466.1, DARS1-AS1, KLRK1, NMRK1, KRT27, RPUSD3,
AQP3, LINC01970, TUBGCP3, ENSG00000234076, LINC00620, ENSG00000226133, ENSG00000264538, AC073389.1, NDUFAF6, ELMOD2, NAA38, PXDN, RNU6-559P, LINC02361, ZNF596, NEK2-DT, BTAF1, STAG2, ENSG00000279004, ATP7A, SNRNP35, RNF144B, AC006299.1, PTRH2, ENSG00000256100,
ENSG00000279255, RNPEPL1, FRMD4B, LINC03122, ZNF16, ZNF548, ENSG00000252787, TMEM263-DT, PIMREG, IFNAR2, CAMK4, CMTM3, AC022034.4, PSMD7, AC026458.2, CBX4, BMP4, MIS12, ZNF503, ZNF485, CREBL2, WWTR1-AS1, SUGT1, SYT16, RAB6A,
LINC01547, ICA1L, ENSG00000253390, EIF4A1, NCKIPSD, KDM2A, TONSL, VPS41, CHKB-DT, ENSG00000255003, ELAC2, ZSCAN12, ENSG00000255104, TMEM101, CPQ, LRRFIP2, INA, SLC35H1, TAB2, R3HDM2-DT, ALKBH3, ENSG00000260093, ZNF561-AS1, PSMF1, CYP51A1-AS1,
HECTD1, RPS14, ANGPTL4, SRM, TMUB2, AC048341.2, B3GALT9, TNFSF9, MATN2, ZMPSTE24, CD34, TAF1C, MIR7-3HG, ADARB1, ZNF692-DT, LRRC74B, TNRC6A, TSPAN4, ROBO3, TMEM53, NOA1, RPS20, ENSG00000228791, C3orf62, ATP1B3,
DCTN6, RBPJ, ZEB1, ENSG00000237637, MIR106B, TMED10, ICMT-DT, ZNF19, EIF3J, SLC6A1, SYS1-DBNDD2, NAA60, CPLX2, RPL21P7, ENSG00000196605, GNG12-AS1, APC, ENSG00000272916, SLC9B2, BID, ACOT6, SYCP2L, IDH1, UFL1, SLC38A4-AS1,
ADAMTS12, SLC2A4, UNKL, SAMSN1-AS1, ATP5PF, AC013403.2, CS, GCLC, TSLIG3C, SLC25A51, DOCK1, PRANCR, STEAP4, CTIF, CPAP, RTBDN, ENSG00000279852, ILKAP, TRAPPC1, GALNT18-AS1, DEAF1, RPS6KB2, OTUD7B, AL031666.3, HOMER2,
OPN3, VPS50, ODAD4, SLAIN2, PGAP2, EBNA1BP2, PTPN7, DEPDC4, ATF6B, USP8, STAT1, MRPL58, TMEM41A, YME1L1, SSR4P1, MIGA1, EFTUD2, TRIM25, ALOX12B, PMEL, AL359182.1, KIF23-AS1, LATS2, SRC, JAK2,
SYPL1, MIRLET7A1HG, PIM3, ATP5F1D, POFUT4, RIC8B, AC008686.1, FKBP15, CDH11, GTF2B, MORF4L1, ENSG00000257896, LINC00680, NDUFC2-KCTD14, CALCRL, CD27-AS1, PRMT9, NAV1, CRTC2, ARNT2, ENSG00000004866, SNORA57, YIPF1, ASPNAT, ACYP1,
ZNF85, TMEM121B, AKAP1, KIF1B, POU2F2, ENSG00000204860, WNT7B, OSGEPL1-AS1, PRDX1, CNOT7, DPY19L4, RPL27A, EEF1G, ENSG00000231304, MPG, S100A16, RAPGEF1, PEA15, ZNF18, RHOF, NFATC2IP, AC073896.4, ENSG00000151611, AVEN, KLK2,
CIAO3, STK3, MTRF1L, TFB1M, FTCD, ACSS2, LOC101928924, ENSG00000259349, AGL, ATPAF2, SCARF2, NUPR1, ENSG00000278952, RBM25, PTEN, ACTR3, ENSG00000282413, TTC16, DNLZ, PLA2G4E-AS1, AL137856.1, AC011468.5, ATP5F1C, VWA8, MIR3663,
IREB2, ENSG00000237797, TMEM106B, FBXO41, FAM163A, ENSG00000238045, NELFCD, PAQR4, TXK, ZNF81, ENSG00000237126, ENSG00000230630, CCDC42, COLEC10, RPL3, NUP42, LSM1, STARD3, ENSG00000215878, TOGARAM1, ENSG00000261553, RNA5SP479, WDSUB1, HOOK3, SERTAD2,
TMEM62, TTC39A, CAPS2, PCTP, UBA52, PLEKHO2, NKAP, PLB1, LINC00839, SUDS3, ENSG00000248161, BICDL1, AC131212.1, SCYL2, UQCR10, KXD1, ENSG00000283208, AL049775.2, CARHSP1, ENSG00000228848, LOC100507250, CDK2AP1, INPP5A, RNF138, AC004706.1,
ENSG00000235910, EIPR1, ZNF827, EIF4A2, MCPH1, CNOT2, VPS13C, CARD8-AS1, IGKC, NUP153, CSNK1A1, PIP4K2C, IRAK1, TUBA4A, AC128709.1, USPL1, AHCY, SYVN1, SLC8B1, ENSG00000255270, USP34, HBP1, AHCYL1, TTLL12, GPRIN1,
NDUFB3, GAPVD1, ZNF250, OXNAD1, TMEM232, LPXN, LYNX1, SMAP1, THAP6, AL354919.2, SLC25A39, CMBL, SIN3A, BOLA3, C2CD5, MSMO1, EOLA1-DT, ABCC8, PKD2, DZIP3, MS4A14, FBXL18, AC090983.1, NAA35, FAM66B,
STRN, ENSG00000258325, UBE2Q1, RNF139-DT, NEDD1, AL450344.3, OSBPL8, CDC42SE1, BCL9L, AC135178.4, WDR18, PYGO2, PARP3, LOC100506235, TSNAX, NFATC2, ZNF443, ASB1, MAGEF1, MECOM, SPRY2, EOMES, CMAS, TMEM154, MAGOH,
GOLGB1, ATP6V0A2, AC099343.2, SGK1, HPCAL4, PIBF1, RNU2-2, ENSG00000268870, HNRNPLL, DHX32, ASTN2, LOC105379327, ENSG00000267737, IGFL4, EYA2, PRPF38A, CPA4, AL357078.1, GEMIN4, VDAC2, NAA15, RNU6-730P, LINC02880, NUDT22, EIF2D,
MAPK1IP1L, AC107373.2, SH3BP1, UBE2A, EIF2AK2, MCPH1-DT, ENSG00000232504, TMEM106C, DOP1A, PHF23, MIR378D2HG, CATSPER2P1, ANKH, TMEM125, SMYD2, VANGL2, CTNNBIP1, ULBP1, ENSG00000182057, POLQ, NAA10, AC064807.3, UBE2F-SCLY, ABHD3, IGF2R,
RPL21, SAP30L, CCDC13, LINC02985, PTCD2, ENSG00000283321, TM4SF19-AS1, RBM8A, TIMM21, B3GNT5, CSNK1G1, ZNF672, RFC1, WWP2, TCOF1, CUL4B, ENSG00000280186, MIR3120, CARNMT1, RPS24, SLC25A32, LTAP1, MALL, FBH1, YPEL3,
MRPS16, ENSG00000239985, LGALS12, PHF12, ARHGAP31, CREBZF, STIM2-AS1, ENSG00000280050, CREBRF, SNORD15A, EGLN3, SEM1, EIF2B4, ENSG00000254678, TMEM164, LOC285804, UQCRFS1-DT, ARHGEF3, FBXO22, SIGLECL1, ENSG00000223478, ENSG00000271361, LONP2, PSMB3, CEBPB-AS1,
PPP1R9B, CFLAR, USP3-AS1, N4BP2, ENSG00000249673, NTF3, AC013565.3, MGAT1, TGM2, KIF4A, ATP5MC1, RNASEH1, RAB33B-AS1, RNF181, FKBP5, PFAS, MTNAP1, KLHDC4, H4C13, SLC19A2, PTRHD1, CTTN, AC080078.1, HDLBP, ENSG00000279446,
TMEM74B, DAZAP2, PMS2CL, NFATC1, RNA5SP442, GPR108, PIK3C2A, DENND2A, ALDH18A1, CD96, CHMP5, RARS2, ENSG00000226386, MIR125B1, SWAP70, OSGEPL1, SLC29A1, ENSG00000227540, VPS33A, NDUFV3, RHEB, DDX19A-DT, ENSG00000266013, RPS7, AF213884.3,
ENSG00000255663, AC244517.9, ENSG00000278901, ZFYVE27, EDEM1, COL1A1, TMLHE, AC017002.1, CUL7, PSMA6, FAT1, ZNF514, EBAG9, GUF1, GOSR2, CD2AP, PRKCZ, RBMS3, JAGN1, CNN3, MUSK, PTDSS2, MDM4, SLC30A10, MIR3973,
DNASE1, ZFP36L1, ENSG00000260678, IRX4, CLK1, RGS12, PLOD2, MEIS1, ST6GALNAC6, ENSG00000253320, CACNA1E, ITSN2, TMEM70, CLPTM1L, IQCB1, C2CD2L, LSG1, OCIAD1, GPR157, BTBD2, METRN, KANK2, NLRP1, RPL34, POLR1HASP,
RHOXF1P1, ENSG00000255730, SRSF11, LOC93429, ENSG00000227508, STUB1-DT, LOC105375635, PTS, CSF3R, CHAMP1, ACSS3, RNASEH1-DT, NTHL1, GBA1, ZNF670, ENSG00000231622, SDSL, DLGAP4-AS1, TPH2, TEDC2, ENSG00000258168, BBLN, AL022313.2, MIR4519, ENSG00000174840,
ADO, ZDHHC15, NUBP1, HEATR5A-DT, GTSF1, FAM161B, WLS, LOC105375638, PDZD2, LEMD2, RRM2B, ASH2L, SNX24, SPOUT1, SSPOP, ENSG00000261265, B3GALNT1, ADAMTS19, GPR107, TIGD6, YEATS2, PPP3R1, TM9SF2, TIMMDC1, RSBN1L,
ARAP3, TMEM38A, XDH, PKN1, AC005229.4, FKBP14, PSMC1, TRBV12-1, CIC, EMC6, NDRG1, POLR2L, ENSG00000139323, MAK16, MIR30E, SLC12A6, FKBP1A, WDR90, PALS1, KDM4A, DOP1B, BBOF1, MIR375, ENSG00000233547, RABGGTA,
LTN1, OPRL1, GATAD2B, AC022509.4, EML4, UHRF1, ADPRS, ZNF790, NAXD, ENSG00000258711, FOXP4-AS1, DAAM1, MAGI1, GATAD2A, BLCAP, G2E3-AS1, NLGN1, RAB35-AS1, UHMK1, NIPA1, PGAP6, TSEN2, MIR145, POMGNT1, ENSG00000263884,
MIR181D, KMT5A, KCNJ2, EDN3, HECW1, CCDC12, PPP3CB-AS1, KU-MEL-3, CIRBP-AS1, HAS3, ARHGAP21, ENSG00000252139, AC092068.1, RNF4, PNO1, ANXA2R, GNB1, AC135782.3, ALPL, UICLM, LOC100421257, KAZALD1, GAPLINC, SPTSSB, YJU2B,
LINC02112, SPATA6L, AP2M1, LRRC37A5P, TIMM8A, ENSG00000238164, CEBPA, AHRR, ZNF786, CFAP58-DT, LOC105274304, JARID2-AS1, FYRD1, ENSG00000242337, ENSG00000188223, ULK3, LRRC61, SCAMP1-AS1, ETFA, ZNF702P, ENSG00000280530, FMR1-AS1, ENSG00000253665, PDCD7, SPIN1,
ZNF611, SLC19A1, CIMIP1, TRIP13, ENSG00000260170, MYL6B, ENSG00000268107, CYB561D1, ENSG00000176124, AF241728.1, ZC3HAV1L, AMOTL2, TRAPPC12, ENSG00000223745, MARK1, AMPD3, SNX18, LINC02175, OTUD6B, PRCC, ENSG00000251535, LINC02709, MIDN, SKIL, ENSG00000242147,
IKBKE, RANGAP1, GPR137, AL109614.1, CCDC82, CSRP1, LEMD3, LTB4R, ATP6V1E2, GM2A, AL669970.2, HAUS3, FBXO38, KDELR2, PCGF3, MAN1A2, EFR3B, TAF11, CRTC3, USP49, SLC31A1, BKGD, KAT5, CCNC, GTF2I,
ENSG00000180385, VPS13D, ENSG00000256206, RBPMS, TRIM6-TRIM34, COLGALT1, C8orf34, LOC105372165, GUK1, ENSG00000228801, ZC3H6, ENSG00000280161, POLR3G, LOC124904917, AC083843.2, ENSG00000227038, AC026202.2, ENSG00000272081, TRIM51JP, DHX16, NUP210L, ZBTB4, COX14, GFPT2, ENSG00000231937,
IER5, MIR5708, LASP1, NPNT, DEMA1, COMMD5, SCAMP3, ENSG00000267583, ENSG00000278980, PSMD10, ZNRD2, INPP5B, PSMG3-AS1, COQ7-DT, PRKAR1A, PAK2, ZNF780A, MEN1, ENSG00000267059, INTS12, ENSG00000269473, THAP11, BCL7B, ANKMY1, DDAH2,
ZNF440, ZNF221, CLDND1, CDH18-AS1, MED17, AP3D1, PPIB, LINC01968, M6PR, RNU6-1008P, CAP1P2, PSMD7-DT, MAP7-AS1, SBK1, ENSG00000253125, SLC33A2, ACSS1, CHD1L, ERLIN1, PIGH, KDM7A, TSLIG1, HYPK, DXO, ATP5PD,
NDUFB10, WDPCP, ENSG00000255508, ARPIN-AP3S2, UTP23, HSBP1, UBE2L3, MAHAC, AC073283.2, AC012615.1, ENSG00000270136, ENSG00000230216, CFAP53, HPS6, TUNAR, LINC02722, ENSG00000283189, ACTN1, ENSG00000280187, COX7A2L, TMEM8B, ENSG00000273571, ABHD11, EEA1, POLDIP2,
KIAA1328, ZNF582, UBE2N, AC211433.2, RHPN1-AS1, KIF2A, ENO1-AS1, ENSG00000263620, FRMD7, ENSG00000264148, LCORL, ZSCAN31, ENSG00000215158, PIGW, MOGS, PRMT3, ZSCAN5A, NOC3L, CSGALNACT1, LOC124902769, UBE2E3, NFASC, BAG3, FLJ46284, DDHD1,
PFKP, FAM241B, DLG5, CDC37L1-DT, AC087289.2, FAM110B, ENSG00000253669, ZNF529, PRKCH, NUP160, ENSG00000258038, RETREG2, CDKN2C, RNU6-921P, PKIG, SAT2, FBXO25, IFT74, BCL6, SMC4, DCK, PHKG1, ARMCX2, SYK, LOC105374655,
TPRG1, ARMC9, PDCL, AC093503.1, ESR2, ZBTB42, KHDC4, ZNF579, BROX, ENSG00000269859, CWF19L2, ENSG00000280222, ELF2, ANKS1A, TRIM44, LINC01116, ENSG00000275634, ENSG00000266929, PCIF1, AK3, CZIB, ENSG00000273331, AAR2, LSM5, EIF4B,
TPM3, CCT6P3, DENND5B, ZNF629, UGDH, FBXL4, HINT3, LYPD6B, SFSWAP, ENSG00000252211, GNL3, ARHGAP35, CENPF, EIF5, GPR39, ZFAND2A-DT, CLK2, LINC02104, JAG1, UBALD2, ACBD7, KIF9, MRPL33, ERBB3, CFAP52,
KICS2, TM9SF1, LINC-PINT, ARPP19, SGK3, DCP2, RABGGTB, CSGALNACT2, AC092920.1, ZC3H12C, HAND2-AS1, PCOLCE-AS1, FGF14-IT1, ZCCHC2, ENSG00000272205, PSENEN, TTYH3, TRMT10A, ABCD1, ENSG00000278077, PKN3, TMC7, ENSG00000273472, VSIG10L, PBRM1,
GSDMA, CRKL, LRRIQ3, ALDH3B2, MARK3, MAGEB2, TUT4, INPP5K, ENSG00000249116, ENSG00000223475, AC021016.3, TADA1, TGFB1, YTHDC1, RFX1, SHLD2, SMARCAD1-DT, INPP1, ANKMY2, STK39, GAS5, APCDD1L-DT, ENSG00000265818, SUOX, MAGEA12,
ECD, ARHGAP26, SEMA5B, HERC4, ENSG00000269590, GSE1, SLC60A1, GAS7, ACKR3, AARS2, FGD5P1, TZMP1, ENSG00000156273, PLSCR1, ARPIN, METTL18, ENSG00000186184, AVPR1B-DT, VAMP3, AC069185.1, CFAP263, RNU5F-1, LOC124903567, PNKP, CC2D2A,
ISY1-RAB43, MPPED2, AL807752.2, FAM47E, ENSG00000253395, RIC3-DT, EIF3B, GLI1, TPD52L1, DDI2, NUDT3, GGT1, GFM2, G3BP2, TGFBR3, ENSG00000232298, PCED1A, BLOC1S5, ENSG00000264187, RPH3AL, AL161937.1, ATP2B1, AC005785.1, ENSG00000258620, URI1,
AL161421.1, TRA2B, TTYH2, TATDN1, PRKACA, PRPSAP1, NRROS, AL034428.1, WDFY1, PDZD11, GLS2, SEC61G-DT, CALU, ENSG00000197182, PTPRA, PTP4A2, ANKRD13C, ENSG00000254780, CSNK1G2, PDCD5, HDAC1, WDR83OS, SLC25A45, AGAP1, PPAN,
RPRD1A, KDM5B, SEMA4D, RPS4Y1, CDC42BPB, AC021785.1, AC120498.9, SLC11A2, BAIAP2L1, PODXL2, FSAF1, AOPEP, RFK, HMG20A, LUM, XRCC2, RNVU1-7, RPL37A-DT, TAFAZZIN, TRIM3, AC012508.2, LINC02352, SNAPC4, SLC35F5, GMDS,
FITM2, DBR1, LRRC37A11P, LONRF3, SDK1, TMEM234, SSBP1, ESYT1, RPL8, WDR45B, DCAF5, KRT8P12, MDFIC, PTPN23-DT, RBKS, SERTAD3-AS1, DICER1, DEDD, CAPN3, CABP1, RN7SKP168, MIR8059, SH2D7, BAZ2A, LAMTOR3,
HOXB3, NOXA1, ANKHD1-DT, BRD4, P4HTM, FLVCR1-DT, MIR766, SMAD7, RAMAC, IRX6, ENSG00000279407, PEX14, AC078842.1, PITPNB, AC093627.3, FO393415.3, PKP3, ZNF841, SPATA20, LOC101928525, BOD1L1, LOC124906892, EIF1AY, IRX4-DT, FLT3LG,
RUFY2, CTR9, NOL4L, SCLY, SMIM22, ENSG00000232098, LOC389602, KCNJ5-AS1, CDT1, AC093726.2, UPF1, DNAAF9, PIKFYVE, TBC1D8-AS1, ROR1, FUT8, MITD1, ENSG00000226853, APBB3, RBM34, USP46, MIR212, PDLIM7, ENSG00000245059, ZNF818P,
RHOG, AC091271.1, B3GAT1, CSTF3, MAGOHB, TLR4, ATOSA, SLC25A26, TMEM214, SUMO2, NUDT16L1, ZNF816, GOLPH3, GJA5, ENSG00000250222, PIGBOS1, ATP6V0C, STC2, CRELD2, ENSG00000230061, RBAK, MANBA, STARD7, LRRC56, QTRT1,
GATAD1, ETFB, ENSG00000244627, SLC35B2, SNORD19, NFKBIE, APH1B, IGLV3-32, STARD5, ANKRD17, FHIT, TMEM230, RCAN1, ENSG00000280890, NCDN, PDE11A, MCM8, ZNF605, OARD1, INO80B, BHLHE40-AS1, AP3B1, CNST, RNU6ATAC, TSR1,
AEBP1, PDZRN3, TMEM128, ORC1, TULP3, COA8, CCNB1, CABP4, PALB2, SACS, HEY2, ENSG00000224614, ENSG00000266960, ENSG00000258704, SNORA9, BX284668.6, CENPP, OR9Q1, SLC37A4, DUSP4, AP001267.4, SLC2A8, ABCA1, NDRG2, RMP64,
ENSG00000246889, IQCH, VTCN1, ZNF24, UBL7, CTSO, ZMIZ2, WDR5B, PROX1-AS1, MOK, ANKRD39, ELOA-AS1, NEIL2, KIAA0753, NRAV, C1GALT1C1L, STXBP3, FANCM, MIR4279, MKLN1, SLC7A11, TSNAX-DISC1, NOAZFP, SNORD45C, SLC16A3,
ADAMTS9, PBX3, CDPF1, ENSG00000203321, AL138995.1, ENSG00000250622, FBXW2, TACC1, LBHD1, CLCF1, HDAC7, PDGFRA, SKA1, LRMDA, GPATCH11, UBE2V2, MSL2, SNRPD2, LAT2, CZIB-DT, SLC16A13, TOMM20L, ALG10, RABIF, WASHC2FP,
STPG1, MROH8, RPL31, ROCK2, VRK2, SYF2, AL732314.6, ARHGAP4, TXLNA, ANKRD37, SPARC, ZDHHC23, AC012313.9, UBTF, ZC2HC1C, DPP9, MAN2C1, ENSG00000225511, EHBP1, PRPF31, ENSG00000242073, CGNL1, GIGYF2, CACTIN-AS1, PIERCE1,
ENSG00000259347, NME2, CDK5, CDC42BPA, MIR548AU, SNHG21, SMPD3, ENSG00000250644, GPR17, NDUFS7, UBE2I, PDCD2, C1orf35, PEX3, LRRC58, AP006748.1, AC079949.1, MED31, ABCA10, ENSG00000272172, MBNL1, C1QTNF1, ENSG00000256566, KLF2, MEX3C,
USP22, ARPC5, SOCS2, APPBP2, FDXR, RINT1, DNAJC6, MAP3K5, FIBP, NSD3, NFE2L2, PDE2A, MTHFD2, ARHGAP42, ZNF322, ITGB1, CYP4V2, SIRT3, PGRMC1, AGAP3, RASSF3-AS1, MKRN2OS, ZNF230, CHML, DEPDC1B,
BACC1, KNOP1, ANAPC13, PANX1, AC021242.3, SIRPG, ATP2C1, PRXL2A, HIGD1A, TMEM71, ENSG00000260874, PQBP1, SP6, LARS1, RANBP3-DT, VWA8-AS1, RPL37, PHLDA3, PTGES3L-AARSD1, AC010761.5, ZNF254, MAGI2-AS3, ENSG00000124224, SH3RF2, SEC23A,
ADRM1, PELI2, PPDPF, AC027801.1, SWT1, APOD, ORAI2, EML2, ENSG00000246095, ENSG00000267188, MTND5P11, ENSG00000254929, IGDCC3, NTN4, TSKU-AS1, IFNAR1, TSTD2, AL157813.1, ENSG00000270562, TVP23B, ZNF491, AC026471.1, ENSG00000234690, ENSG00000245904, CNEP1R1,
NRSN2-AS1, TRAIP, CENPU, GDF9, PROSER2-AS1, PLEKHA4, UBE2E2-DT, RMC1, AC093904.1, MND1, SMARCAL1, AJAP1, KCMF1, CLEC16A, PDRG1, STK38L, PLRG1, PARD6B, TECPR1, CSTPP1, ZNF487, ZBTB6, LDAH, GNL2, AC009061.1,
ELMO3, CCDC39-AS1, HSPA14, RAB25, NQO2-AS1, ARMH1, MYH9-DT, ENSG00000267144, SACK1A, TCP11L2, PARL, SIKE1, DNAH2, MZF1, HOOK2, LAMB2, KAT2B, RCBTB2, MIR6811, TOR1A, APBA1, SEPTIN7-DT, AHCTF1, ENSG00000237331, ENSG00000258728,
WWP1, ENSG00000227775, BMP2K, SNORA3A, HMGB2, SLC30A5, ZNF511, JAK1, MYL6, BCL2L2-PABPN1, SMAD6, NKX2-2, SLC22A15, SFN, ZNF879, LURAP1L-AS1, FARP2, PUS7L, AKR1B1, TGFB2, EDC4, ADPGK, MBD5, AC025259.1, CROCCP2,
DISP2, LINC02122, DMD, SF3B4, ZDHHC2, CNOT12, LINC00484, COXFA4, ENSG00000232874, YWHAE, ATP23, ENSG00000218586, DPP3, UBC, DDB2, NR1H3, ANP32A, ARL14EPP1, BMAL1, ENSG00000231369, PCDH9, PSEN2, BET1L, ENSG00000260608, FBXO31,
AC010511.1, TNIK, STKLD1, GPAT3, KANSL1, RPL11, ZNF444, GNAQ, TG, RPS18P7, PRSS47P, AURKC, AC104118.1, ENSG00000277782, SNRPA1-DT, SLC41A3-AS1, SCUBE3, ENSG00000267764, MFSD8, AC129510.1, SLC28A2-AS1, APP-DT, CXorf38, BCAT2, HSP90AB1,
NAA30, ENSG00000258793, MIR3154, AGGF1, DENND2B, ENSG00000171570, NEMP2-DT, ABLIM1, ENSG00000255966, ZNF620, ZDHHC9, GNPAT, IFITM1, GLI3, PACC1, ENSG00000250910, BBS10, KIF6, THOC7, FGGY, ATAD2B, TAPBPL, ERG28, KLHL8, KDF1,
ENSG00000235351, AL356441.1, STXBP2, MIR93, PIK3CG, HOXC13-AS, EVC2, TMEM186, ARHGEF4, ZNF436, ENSG00000279650, ZNF674-AS1, FCGR2A, UQCC5, MKRN2, ENSG00000258790, KLHDC8A, PPP3CC, TRIM35, CXXC1, CKS2, DNAAF5, IPO11, CCDC134, MTA2,
ENSG00000259595, ENSG00000237786, ZFYVE26, CHMP2B, FTO, RWDD3, MIR3188, SMYD3, LINC02863, CCR1, CNTROB, AC067747.1, VXN, AFF1, TMEM80, C10orf88B, PBX1, ZNF222, ASF1B, KLF3, ENSG00000279691, MARCHF6-DT, SNORD60, PMS2P3, TUBA4B,
LAD1, SLITRK3, SPDEF, NCAM1-AS2, BRME1, RNA5SP22, TIPARP, CBLN3, PCOLCE, SCAP, RNPS1, OTULIN, AGPAT1, TDRD7, TSPAN19, SGSM1, WASF1, MIDEAS-AS1, ETFBKMT, TMED7-TICAM2, ACBD3, ATP11B, AADACP1, MALRD1, ISG20L2,
AC008735.2, RTN4RL1, ZNF142, AC004771.3, AC013480.1, LINC00989, RPL36AL, BLOC1S5-TXNDC5, POLM, EXOSC8, WASHC2A, IL11RA, CSTF2T, LRFN2, ZNF613, PIERCE2, METTL8, STK35, LINC01778, SORBS3, GNPDA1, CFAP298, ENSG00000182621, ENSG00000265451, CFLAR-AS1,
WTAP, TRIM59, DET1, ESF1, DPY19L3-DT, TRMT1L, AC005381.1, ENSG00000217801, AC103858.1, B4GAT1-DT, CEP120, CABIN1, WDR33, AQP5, MAZ, MISFA, GUCY1A1, ARSK, TMEM258, AC074050.2, EIF2S1, TRIDDENT, ENSG00000224727, BAIAP2-DT, NDUFAF3,
CEP131, LOC105375614, BRI3, SLC25A44, FASTKD1, ZSCAN22, P2RY1, HSPA4, CCDC9, SMG7, ENSG00000224043, AC002470.1, DESI1, RRAGD, CTBP1-DT, UBAC1, PPFIBP2, LAMTOR4, LDLRAD4, ENSG00000280426, ZSWIM8, ANP32B, MICAL1, AL162258.2, RNF41,
AC016526.4, DHFR, CERS2, FGL2, GALNT12, NDUFB9, ENSG00000225969, SLC7A6, ENSG00000211808, ANK3, TEAD3, TMTC2, DDX11-AS1, REEP5, KHDC1-AS1, PLEKHG5, ENSG00000235790, MAGEC2, SLC2A4RG, PPP1R3B, WASHC4, ARHGEF38, DOCK9, PPP4R3B, SLC8A2,
ECE1, PROSER3, NEDD8-MDP1, ENSG00000254842, COQ8B, KIAA1958, LRCH1, MIR4795, MCFD2, TMEM51-AS1, SPRTN, R3HCC1, C9orf72, DHCR7, DRD2, SBNO2, TAT-AS1, BTBD19, TTC39B, FZD7, ICA1, WBP2, UBXN1, NDUFA1, LINC00327,
DCAF12, DAGLA, AC022784.6, TEDC1, AC107884.2, STYXL2, FAM167A, CDC37, CREB3L4, ZCWPW2, FAM111A, SEMA3F-AS1, CAPZA1, ZC3H7A, ENSA, AP006287.2, CDC42BPG, RBM15-AS1, ENSG00000234678, ARL6, NUP35, AC093248.1, MCM9, ENSG00000271784, LINC01276,
SLC27A2, CEACAM20, SUGP1, TXNDC17, ENSG00000250264, TSN, TSNARE1, AC105390.1, TPRN, GSPT2, KANSL1L, CTSZ, YIPF4, PDGFB, NR6A1, KLHDC10, AC004908.2, ENSG00000258384, FAM13A, MMADHC, LRRC36, FAM111B, SH2D4A, AIRN, BRF2,
HADHA, TRIM38, MPC1, WDR82, ENSG00000272822, AL031848.2, SAXO1, ALKBH1, IGFBP7, ZNF83, TMA7B, POT1, C1D, NF1, RPS10-NUDT3, HDHD2, AIDA, SPRY4, TRIM26, ADTRP, ENSG00000240050, LMF1, SDAD1, ZNF26, ENSG00000271538,
H6PD, MAPT, ARHGAP5, ENSG00000264545, DCAF13, BORA, ENSG00000256950, RPL35, PYCR2, AP006621.1, ATP2B4, CENPX, KCNQ2, ZNF45, ENSG00000283635, NPC1, SLCO2A1, CRACR2A, CENPC, MTFMT, KRT10-AS1, VPS37B, AL160291.1, U2SURP, COMMD1,
ZNF649-AS1, HIF1AN, ORC2, CEP170, RPLP2, CARS2, BGLAP, DDX47, NEK5, SOD2, CLINT1, XNDC1N, DDX19B, ENSG00000267475, BTNL9, NTRK3, ENSG00000236519, DNAH7, MKLN1-AS, AL356488.2, UBE2O, ARF6, TRAPPC3, PXN, RPS15A,
AC024909.1, KNTC1, ZCCHC9, TXNRD1, ENSG00000273154, ARGLU1, NFXL1, AC022509.3, EIF2B1, PRKDC, PAQR9-AS1, PDF, TAMM41, BUB3, MIR4766, AC090607.5, TESK1, LRSAM1, ZNF790-AS1, CEP295, PIEZO1, UXT-AS1, RBAK-RBAKDN, NAB1, RAP2C,
ISLR2, USP7-AS1, SNX5, ATG12, MTCH1, MOAP1, SAT1, GGNBP2, RPS19BP1, MORC2-AS1, HMGB1, LBX2, LINC01152, PRLR, ENSG00000115239, CMTM8, FAM86B3P, FANCD2, PITX1, ENSG00000248538, ZNF800, TM4SF19, PTGR3, LINC03002, HLA-DMA,
EIF1AD, ENSG00000283549, IL38, ENSG00000279781, TIFA, MIR4638, RN7SL2, POLR2B, RASA1, NUP50-DT, MRPS18A, HSPB6, ENSG00000267986, STEAP2, SEPTIN10, AP5Z1, ZNF317, DVL1, SVOP, ARID5A, LINC02093, ENSG00000274293, TRIB2, FHIP2A, PPP2R5C,
IAH1, TTI2, TSKU, CFAP276, CPEB3, AP1S3, ENSG00000281162, JOSD1, C19orf47, MRPL53, ZNF684, EPS15, ARMCX5-GPRASP2, LIN7A, PSKH2, ZFHX3, GTF3C4, ENSG00000234282, LINC00629, RFXANK, GRAMD2B, UBQLN1-AS1, ZNF529-AS1, SPRED1, FAM20C,
AC099524.1, ZYG11A, CADPS2, GFAP, RETREG3, MRPL30, DAXX, TYK2, PARN, CCNO-DT, HNRNPF, CANX, MIF, FKTN-AS1, C1orf74, PUM2, FGF18, SH3TC2-DT, TRIAP1, LARGE1, AC010336.2, TRAPPC14, F11R, TBCK, USP7,
CSNK2A1, SGMS1, CCND3, ENSG00000261242, FOXA1, RBM45, AC020978.4, TMBIM6, BNC2-AS1, RPS6KA4, CLASP1, ENSG00000279300, C11orf52, OTUD6B-AS1, SETBP1-DT, COL4A2, ENSG00000267120, TMEM123-DT, AC137834.2, TTC41P, SPOCD1, TSHR, AC006483.2, GTF2IRD1, TMEM179B,
ENSG00000238224, ATP5PB, IL6ST-DT, ENSG00000273674, TBC1D10B, NDUFV2, SERBP1, ATG14, ENSG00000234699, GNMT, ZNF276, SEC24B-AS1, MYO5C, FRMD4A, BCORL1, SEC11C, AC023347.1, FMO4, COL8A1, MISO1, ENSG00000252284, MYO18A, PPP1R3D, UTP25, FZD4,
CCN5, PDK1, ZUP1, MTIF3, OGFOD2, ENSG00000212127, COQ5, MATN1-AS1, WDR5B-DT, DDX55, KIF3B, SLC27A5, COL14A1, MCOLN1, CHMP3, CDK11A, BCL10, TUBGCP2, RHNO1, MSH3, PACRG, HMGA2, IRAG1-AS1, SEMA3B, CDK5RAP1,
VIRMA, PDE4B, ENSG00000273299, ENSG00000163602, CDCA5, ENSG00000267827, WIPI2, LOC105378933, HLF, UBR5, RASSF8-AS1, ARHGAP11B-DT, STXBP5L, VTA1, NABP2, SDCBP, RAB2A, CAPN2, LRRC45, TUT7, KRIT1, ACCS, TRGV9, RGS19, TUBB2A
